Organism: Rattus norvegicus
Source: Reactome, Enrichment Map gene sets
Note: members projected from human orthologs

Genes (10):
- Calm3 (calmodulin 3)
- Dlg1 (discs large MAGUK scaffold protein 1)
- Dlg3 (discs large MAGUK scaffold protein 3)
- Dlg4 (discs large MAGUK scaffold protein 4)
- Grik1 (glutamate ionotropic receptor kainate type subunit 1)
- Grik2 (glutamate ionotropic receptor kainate type subunit 2)
- Grik3 (glutamate ionotropic receptor kainate type subunit 3)
- Grik4 (glutamate ionotropic receptor kainate type subunit 4)
- Grik5 (glutamate ionotropic receptor kainate type subunit 5)
- Ncald (neurocalcin delta)

Pathway: Ionotropic activity of kainate receptors
Identifier: R-RNO-451306.1
